GO term: cellular_component
Species: Bos taurus
Database: Gene Ontology annotations
Description: A location, relative to cellular compartments and structures, occupied by a macromolecular machine. There are three types of cellular components described in the gene ontology: (1) the cellular anatomical entity where a gene product carries out a molecular function (e.g., plasma membrane, cytoskeleton) or membrane-enclosed compartments (e.g., mitochondrion); (2) virion components, where viral proteins act, and (3) the stable macromolecular complexes of which gene product are parts (e.g., the clathrin complex).
Identifier: GO:0005575
Synonyms: cell or subcellular entity; cellular component
Child terms with annotated genes: protein-containing complex (4886); cellular anatomical structure (17530)
Aspect: cellular component
Further genes annotated only to more specific terms: 17895
Evidence codes: IEA electronic annotation; ND no data

Genes annotated directly (2):
- MIR105A (microRNA mir-105a): located in, IEA
- MIR105B (microRNA mir-105b): located in, IEA

Genes annotated directly: is active in, ND (9):
- C9H6orf163 (chromosome 9 C6orf163 homolog)
- CDPF1 (cysteine rich DPF motif domain containing 1)
- ETFRF1 (electron transfer flavoprotein regulatory factor 1)
- FAM13A (family with sequence similarity 13 member A)
- FLYWCH2 (FLYWCH family member 2)
- METTL9 (methyltransferase 9, His-X-His N1(pi)-histidine)
- RTF2 (replication termination factor 2)
- TMA7 (translation machinery associated 7 homolog)
- TP53I11 (tumor protein p53 inducible protein 11)

Complexes and other annotated entities (1):
- Bta-Mir-105-P2_pre stem-loop: located in, IEA
